CUL3
Homo sapiens, Harmonizome dataset Pathway Commons Protein-Protein Interactions

cullin 3. This gene encodes a member of the cullin protein family. The encoded protein plays a critical role in the polyubiquitination and subsequent degradation of specific protein substrates as the core component and scaffold protein of an E3 ubiquitin ligase complex. Complexes including the encoded protein may also play a role in late endosome maturation. Mutations in this gene are a cause of type 2E pseudohypoaldosteronism. Alternatively spliced transcript variants encoding multiple isoforms have been observed for this gene. [provided by RefSeq, Mar 2012] (NCBI Entrez Gene Database, 8452)

Link: http://www.ncbi.nlm.nih.gov/gene/8452
Set type: interacting protein
Association: protein-protein associations from low-throughput or high-throughput protein-protein interaction data
Measurement: association by data aggregation

Genes (1842):
AAK1, AAMP, AAR2, AARS1, ABAT, ABCA13, ABCD3, ABCE1, ABCF1, ABTB1, ABTB2, ACAA1, ACACA, ACAD9, ACADM, ACADVL, ACAT1, ACBD3, ACBD5, ACIN1, ACLY, ACO2, ACOX1, ACP1, ACSL3,
ACSL4, ACSL5, ACSS2, ACTA2, ACTB, ACTBL2, ACTC1, ACTG1, ACTL6A, ACTN1, ACTN4, ACTR1A, ACTR1B, ACTR2, ADAP1, ADAR, ADD1, ADD3, ADSS2, AFG2B, AGK, AGL, AGO1, AGO2, AGO3,
AGPS, AGR2, AHCY, AHNAK, AHSA1, AIFM1, AIMP1, AIP, AK2, AKAP11, AKAP8, AKAP8L, AKT1, ALB, ALDH18A1, ALDH1B1, ALDH2, ALDH3A2, ALDH9A1, ALDOA, ALDOC, ALYREF, AMFR, AMOT, AMPD1,
ANK1, ANK2, ANKFY1, ANKRD39, ANP32A, ANP32B, ANPEP, ANXA1, ANXA11, ANXA2, ANXA4, ANXA7, AP1B1, AP2B1, AP2M1, AP3D1, AP3S1, APEX1, APOBEC3B, APP, ARCN1, ARF1, ARF3, ARF4, ARF5,
ARF6, ARFGEF2, ARG1, ARHGAP1, ARHGAP8, ARHGDIA, ARHGDIB, ARHGEF11, ARHGEF12, ARHGEF4, ARID1A, ARL1, ARMC5, ARMC8, ARPC4, ARRB1, ASAH1, ASNS, ASPH, ASPM, ATAD3A, ATAD3B, ATF2, ATG16L1, ATG2A,
ATG3, ATG4B, ATG7, ATIC, ATP1A1, ATP1A2, ATP1A4, ATP2A1, ATP2A2, ATP5F1A, ATP5F1B, ATP5F1C, ATP5MG, ATP5PO, ATP6V1A, ATP6V1B2, ATP6V1G2, ATP6V1H, ATXN10, ATXN2, ATXN2L, AURKAIP1, AURKB, AZGP1, B3GAT3,
BABAM2, BAG2, BAG4, BAG5, BAG6, BBS4, BCAS2, BCDIN3D, BCKDHA, BCKDHB, BCL2, BCL2L2-PABPN1, BCL6, BCL7A, BCLAF1, BIRC2, BMI1, BOLA2, BOP1, BPNT1, BRIX1, BRSK2, BRWD1, BRWD3, BSG,
BTBD1, BTBD10, BTBD2, BTBD7, BTBD8, BTBD9, BUB3, BUD23, BZW1, BZW2, C11orf58, C18orf32, C1orf35, C1QBP, C8orf33, CAD, CALM1, CALML5, CALR, CAMK1D, CAMK2G, CAND1, CANX, CAPG, CAPRIN1,
CAPZA1, CAPZA2, CAPZB, CARM1, CASP10, CASP3, CASP8, CAT, CBR3, CBS, CCDC110, CCDC22, CCDC39, CCDC47, CCND1, CCNE1, CCT2, CCT3, CCT4, CCT5, CCT6A, CCT7, CCT8, CD2BP2, CD84,
CD9, CDC25A, CDC34, CDC37, CDC45, CDC5L, CDC73, CDH1, CDK1, CDK2, CDK4, CDK5, CDKN2AIP, CDSN, CES2, CFAP300, CFL1, CFLAR, CHD4, CHMP2A, CHMP4B, CHTOP, CIITA, CIRBP, CKAP4,
CKB, CKMT1A, CKS1B, CLCC1, CLIC1, CLINT1, CLPB, CLTA, CLTC, CLTCL1, CNDP2, CNN2, CNN3, CNNM4, CNOT9, COA6, COASY, COG1, COG4, COG6, COMMD1, COMMD8, COP1, COPA, COPB1,
COPB2, COPG1, COPG2, COPS2, COPS3, COPS4, COPS5, COPS6, COPS7A, COPS7B, COPS8, COPS9, COPZ1, COXFA4, CPN2, CPNE7, CPOX, CPSF1, CPSF2, CPSF6, CPT1A, CRBN, CRKL, CRYBG1, CS,
CSDE1, CSE1L, CSTA, CSTB, CSTF3, CTNNB1, CTNND1, CTPS1, CTSA, CTSD, CTTN, CUL1, CUL2, CUL4A, CUL4B, CUL5, CYFIP1, CYP2C8, CYP4Z2P, CYTH1, CYTH2, CYTH3, DAGLB, DAP3, DAPK1,
DARS1, DAXX, DAZAP1, DCAF1, DCAF11, DCAF4, DCD, DCPH1, DCTN1, DCTN2, DCUN1D1, DCUN1D2, DCUN1D3, DCUN1D4, DCUN1D5, DDA1, DDB1, DDB2, DDIT3, DDOST, DDX1, DDX17, DDX18, DDX21, DDX24,
DDX27, DDX28, DDX3X, DDX4, DDX41, DDX46, DDX5, DDX50, DDX6, DGAT2L7P, DGCR8, DHX15, DHX29, DHX30, DHX36, DHX38, DHX57, DHX8, DHX9, DIAPH1, DICER1, DIS3, DKC1, DLAT, DLC1,
DLD, DLG4, DLG5, DLGAP3, DLST, DMWD, DNAAF4, DNAAF5, DNAJA1, DNAJA2, DNAJA3, DNAJB1, DNAJB11, DNAJB6, DNAJC10, DNAJC13, DNAJC7, DNAJC9, DNM1L, DNM2, DNMT3B, DNTT, DOK1, DOK7, DPAGT1,
DPF2, DPH7, DRG1, DROSHA, DSC2, DSG1, DSG4, DSP, DSTN, DTD1, DTL, DTYMK, DUSP23, DUT, DVL1, DVL2, DVL3, DYNC1H1, DYNC1I1, DYNC1I2, DYNC1LI1, DYNC1LI2, DYNLRB1, DYNLT1, DYRK4,
EBNA1BP2, ECH1, ECPAS, EEF1A1, EEF1A2, EEF1B2, EEF1G, EEF2, EFHD2, EFNB1, EFTUD2, EHD1, EHD4, EIF1AY, EIF2A, EIF2AK2, EIF2D, EIF3C, EIF3CL, EIF3G, EIF3I, EIF4A1, EIF4A3, EIF4B, EIF4G1,
EIF4G3, EIF5A, EIF5A2, EIF6, ELAVL1, ELAVL2, ELMO1, ELOB, ELOC, ELP1, EMC1, EMD, EMG1, ENC1, ENO1, ENO2, EPB41L2, EPCAM, EPDR1, EPPK1, EPRS1, ERAL1, ERAP1, ERBIN, ERC1,
ERCC4, ERCC8, ESR1, ESYT1, ETFA, ETHE1, EWSR1, EXOC4, EXOSC1, EXOSC10, EXOSC2, EXOSC3, EXOSC4, EXOSC5, EXOSC6, EXOSC9, EZR, F7, FADD, FAF1, FAF2, FAM120A, FAM120B, FAM91A1, FANCD2,
FANCI, FAR1, FAR2, FARS2, FARSA, FASN, FAU, FBF1, FBL, FBXL17, FBXO11, FBXO17, FBXO22, FBXO3, FBXO44, FBXO46, FBXO7, FBXW11, FBXW5, FBXW9, FDFT1, FECH, FEM1B, FERMT2, FIG4,
FIS1, FKBP1A, FKBP8, FLCN, FLG2, FLNA, FLNB, FLNC, FMOD, FN3KRP, FNIP1, FNTA, FNTB, FOLR1, FTO, FTSJ1, FTSJ3, FUBP1, FUCA1, FUCA2, FUS, FXR1, FXR2, G3BP1, G3BP2,
G6PD, GABARAP, GABARAPL1, GABARAPL2, GALK1, GAN, GANAB, GAPDH, GAR1, GARS1, GART, GBF1, GCAT, GCLM, GCN1, GDI1, GEMIN5, GFAP, GFPT2, GLA, GLMN, GLUD1, GM2A, GMCL1, GMPPA,
GMPS, GNE, GNL3, GNPAT, GORASP2, GOT1, GPA33, GPATCH4, GPC4, GPC6, GPI, GPN1, GPRASP2, GPS1, GPSM1, GPT2, GRB2, GRSF1, GRWD1, GSN, GSTP1, GTF2I, GTF3C1, GTF3C3, GTF3C4,
GTF3C5, GTPBP1, GTPBP4, GUCY2F, GYG1, GYS1, H1-0, H1-10, H1-2, H2AC12, H2AC13, H2AC14, H2AC19, H2AC20, H2AC25, H2AC4, H2AC6, H2AC7, H2AJ, H2AX, H2AZ2, H2BC13, H2BC21, H4C6, HACD3,
HACL2, HADHA, HADHB, HARS1, HAT1, HAX1, HBS1L, HCFC1, HDHD5, HEBP2, HIRA, HLA-A, HLA-B, HLA-DMB, HLA-H, HMGB1, HNRNPA0, HNRNPA1, HNRNPA2B1, HNRNPA3, HNRNPAB, HNRNPC, HNRNPCL1, HNRNPD, HNRNPDL,
HNRNPF, HNRNPH1, HNRNPH2, HNRNPH3, HNRNPK, HNRNPL, HNRNPM, HNRNPR, HNRNPU, HNRNPUL1, HNRNPUL2, HOOK2, HOOK3, HP1BP3, HPRT1, HSD17B10, HSD17B4, HSDL2, HSF2, HSP90AA1, HSP90AA2P, HSP90AB1, HSP90B1, HSPA1B, HSPA1L,
HSPA2, HSPA4, HSPA4L, HSPA5, HSPA6, HSPA7, HSPA8, HSPA9, HSPB1, HSPD1, HSPE1, HSPH1, HTATSF1, HTR7, HUWE1, HYOU1, IARS1, IBTK, IDH1, IDH2, IGF2BP1, IGF2BP2, IGF2BP3, IGHG2, IGHM,
IGKV1-5, IKBKB, ILF2, ILF3, ILK, IMPDH2, INPP4B, IPO4, IPO5, IPO7, IPO8, IQGAP1, IQGAP2, IQGAP3, IRAK1, IRGQ, IRS4, ITCH, ITGA6, ITGB1, ITGB4, JUP, KARS1, KAT5, KATNA1,
KBTBD13, KBTBD2, KBTBD4, KBTBD6, KBTBD7, KBTBD8, KCNH2, KCTD10, KCTD11, KCTD12, KCTD13, KCTD17, KCTD18, KCTD2, KCTD20, KCTD21, KCTD3, KCTD5, KCTD6, KCTD7, KCTD9, KEAP1, KEL, KHDRBS1, KHSRP,
KIF13B, KIF5B, KLC4, KLHDC2, KLHDC3, KLHL11, KLHL12, KLHL13, KLHL15, KLHL17, KLHL18, KLHL2, KLHL20, KLHL21, KLHL22, KLHL23, KLHL24, KLHL25, KLHL26, KLHL27, KLHL28, KLHL3, KLHL36, KLHL4, KLHL41,
KLHL42, KLHL5, KLHL7, KLHL8, KLHL9, KNDC1, KNTC1, KPNA1, KPNA2, KPNA3, KPNA4, KPNA5, KPNA6, KPNB1, KRAS, KRR1, KRT1, KRT10, KRT13, KRT14, KRT16, KRT17, KRT18, KRT19, KRT2,
KRT24, KRT3, KRT31, KRT33B, KRT35, KRT36, KRT4, KRT5, KRT6A, KRT6B, KRT6C, KRT71, KRT75, KRT76, KRT77, KRT78, KRT8, KRT80, KRT82, KRT84, KRT85, KRT9, KYAT3, KYNU, LANCL1,
LAP3, LARP1, LARP1B, LARP4, LARP4B, LARS1, LAS1L, LASP1, LBR, LDHA, LDHB, LDHD, LETM2, LGALS3, LGALS3BP, LGALS4, LGALS7B, LGMN, LIN7A, LIN7C, LLGL1, LLGL2, LMNA, LPL, LRCH2,
LRFN2, LRPPRC, LRR1, LRRC14, LRRC15, LRRC42, LRRC59, LRRC7, LRRC8B, LRRK1, LSM12, LSM2, LTN1, LUC7L2, LYAR, LZTR1, MACF1, MACROH2A1, MAD2L1, MAGED1, MAGED2, MAP1B, MAP7, MAPK1, MAPK3,
MAPK8, MAPKAPK2, MARCKSL1, MARK2, MARS1, MASP1, MAT2A, MATR3, MCCC2, MCM3, MCM4, MCM5, MCM6, MCM7, MCMBP, MDH2, ME1, MED14, MEPCE, METTL13, METTL15, MIF, MINPP1, MIPEP, MLLT11,
MLLT6, MMS19, MOGS, MOV10, MPDZ, MPP2, MROH1, MRPL1, MRPL11, MRPL12, MRPL14, MRPL19, MRPL2, MRPL21, MRPL24, MRPL28, MRPL37, MRPL39, MRPL4, MRPL44, MRPL45, MRPL49, MRPL50, MRPS11, MRPS15,
MRPS18B, MRPS21, MRPS22, MRPS23, MRPS26, MRPS27, MRPS31, MRPS34, MRPS35, MRPS5, MRPS7, MRPS9, MRTO4, MSH6, MSI2, MSN, MTA2, MTDH, MTFR2, MTHFD1, MTHFD1L, MTHFD2, MTM1, MTMR3, MTMR9,
MTPN, MTREX, MVB12A, MX1, MYBBP1A, MYH10, MYH11, MYH14, MYH9, MYL12B, MYL6, MYL6B, MYNN, MYO18A, MYO1B, MYO1C, MYO1E, MYO1F, MYO6, N4BP1, NAA15, NAALADL2, NACA, NACC1, NADSYN1,
NAE1, NAP1L1, NAP1L4, NAT10, NBR1, NCAPG, NCBP1, NCBP3, NCKAP1, NCOA3, NCOA7, NDUFA5, NDUFS1, NDUFS2, NDUFS3, NEDD4, NEDD8, NEK9, NFE2L2, NFKB1, NHERF1, NIF3L1, NIP7, NIPSNAP1, NIPSNAP2,
NISCH, NKAPD1, NKRF, NLE1, NLRP1, NME1, NME2, NOC3L, NOM1, NONO, NOP2, NOP56, NOSIP, NPEPPS, NPLOC4, NPM1, NSDHL, NSF, NSFL1C, NSMAF, NSUN2, NSUN4, NT5DC2, NTPCR, NUCLEOLIN,
NUDCD3, NUDT1, NUDT16L1, NUDT21, NUDT4, NUMA1, NUP107, NUP153, NUP155, NUP160, NUP205, NUP210, NUP214, NUP50, NUP62, NUP88, NUP93, NVL, NXF1, NYAP1, OBI1, OBSL1, OIP5, OLA1, OLIG2,
OPA1, OR2T35, OSBP, OTUB1, OTUD7B, OXSR1, P3H1, P4HA1, P4HB, PABPC1, PABPC4, PABPN1, PACS1, PAICS, PAIP1, PAIP2, PAK1IP1, PALM2AKAP2, PALS1, PATJ, PBDC1, PCBD1, PCBP1, PCBP2, PCDHA6,
PCID2, PCK2, PCMT1, PCNA, PDCD11, PDCD6, PDCD6IP, PDE12, PDHA1, PDHA2, PDHB, PDIA2, PDIA3, PDIA4, PDIA6, PDPR, PDS5A, PDXK, PDZD8, PEBP1, PEF1, PELO, PES1, PFKFB2, PFKL,
PFKM, PFKP, PFN1, PFN2, PGAM1, PGAM2, PGAM5, PGK1, PGM2, PGM3, PGRMC1, PHAX, PHB1, PHB2, PHF6, PHGDH, PHIP, PHLDB1, PI4KB, PIAS1, PIAS2, PIGS, PIK3CG, PIK3R1, PIK3R2,
PIP, PIP4K2C, PITPNB, PJA2, PKLR, PKM, PKN2, PKP1, PKP2, PLA2G4A, PLCB3, PLCD3, PLD2, PLEC, PLEK2, PLIN3, PLLP, PLOD1, PLOD3, PLRG1, PLS1, PLS3, PML, PMS1, POC1B,
POF1B, POFUT2, POGLUT2, POLD1, POLDIP2, POLR1A, POLR1C, POLR2A, POLR2B, POLR2C, POLR2E, POLRMT, PON2, POP1, POTEE, PPA1, PPIA, PPIB, PPIG, PPIH, PPP1CA, PPP1CB, PPP1CC, PPP1R12A, PPP1R15A,
PPP2CA, PPP2R1A, PPP2R2A, PPP2R2B, PPP2R2D, PPP3CB, PPP4C, PRAMEF8, PRDX1, PRDX2, PRDX3, PRDX4, PRDX6, PRH2, PRKAA1, PRKACA, PRKAG1, PRKAR1A, PRKAR1B, PRKAR2A, PRKCA, PRKCI, PRKCZ, PRKDC, PRMT1,
PRMT5, PRPF19, PRPF3, PRPF31, PRPF38B, PRPF39, PRPF4, PRPF40A, PRPF6, PRPF8, PRPH, PRPS2, PRRC2A, PRRC2C, PRXL2A, PSMA1, PSMA2, PSMA3, PSMA4, PSMA5, PSMA6, PSMA7, PSMA8, PSMB1, PSMB10,
PSMB2, PSMB3, PSMB4, PSMB5, PSMB6, PSMB7, PSMB8, PSMB9, PSMC1, PSMC2, PSMC3, PSMC4, PSMC5, PSMC6, PSMD1, PSMD10, PSMD11, PSMD12, PSMD13, PSMD14, PSMD2, PSMD3, PSMD4, PSMD5, PSMD6,
PSMD7, PSMD8, PSMD9, PSME1, PSME2, PSME3, PSME4, PSMF1, PSPC1, PTBP1, PTCD3, PTER, PTGES2, PTPN9, PTPRT, PUF60, PUM3, PURA, PURB, PUS1, PWP1, PWP2, PXDNL, PYCR1, PYCR2,
PYCR3, PYGB, PYGL, QARS, QDPR, QPCT, RAB10, RAB11A, RAB11B, RAB11FIP5, RAB15, RAB1A, RAB33B, RAB39A, RAB3GAP2, RAB5B, RAB5C, RAB6A, RAB7A, RABGAP1, RABL6, RAC1, RAC2, RACK1, RAE1,
RALA, RALB, RAMAC, RAN, RANBP1, RANBP2, RANBP6, RAP2C, RARS1, RBBP4, RBBP6, RBFA, RBFOX2, RBM10, RBM14, RBM17, RBM22, RBM26, RBM28, RBM3, RBM34, RBM39, RBM4, RBM45, RBM4B,
RBM7, RBMS2, RBMX, RBMXL2, RBX1, RCBTB1, RCBTB2, RCC2, RCN1, RCN2, RDX, REPS1, RFC1, RFC2, RFC4, RFC5, RHEB, RHNO1, RHOA, RHOBTB1, RHOBTB2, RHOBTB3, RIT1, RLIM, RNMT,
RNPS1, RO60, RPA2, RPA3, RPAP3, RPF2, RPL10, RPL10A, RPL10L, RPL11, RPL12, RPL13, RPL13A, RPL14, RPL15, RPL17, RPL18, RPL18A, RPL19, RPL21, RPL22, RPL23, RPL23A, RPL24, RPL26,
RPL26L1, RPL27, RPL28, RPL29, RPL3, RPL30, RPL31, RPL34, RPL35, RPL35A, RPL36, RPL37A, RPL38, RPL4, RPL5, RPL6, RPL7, RPL7A, RPL7L1, RPL8, RPLP0, RPLP1, RPLP2, RPN1, RPN2,
RPP25L, RPP30, RPS10, RPS11, RPS12, RPS13, RPS14, RPS15, RPS15A, RPS16, RPS17, RPS18, RPS19, RPS2, RPS20, RPS21, RPS23, RPS24, RPS25, RPS26, RPS27, RPS27A, RPS28, RPS3, RPS3A,
RPS4X, RPS5, RPS6, RPS7, RPS8, RPS9, RPTN, RRAS, RRBP1, RRP1, RRP12, RRP15, RRP1B, RRS1, RSL1D1, RSU1, RTCB, RTEL1, RTN4RL1, RTRAF, RUVBL1, RUVBL2, S100A11, S100A16, S100A8,
S100A9, SAFB, SAFB2, SAMHD1, SAR1A, SARNP, SARS1, SARS2, SART1, SART3, SAV1, SCCPDH, SCN1A, SCO2, SCP2, SDF2L1, SDF4, SDHA, SDHB, SEC13, SEC16A, SEC22B, SEC23A, SEC23B, SEC24A,
SEC24B, SEC24C, SEC31A, SEPHS1, SEPTIN10, SEPTIN11, SEPTIN2, SEPTIN7, SEPTIN9, SERBP1, SERPINB1, SERPINB13, SERPINB2, SERPINB3, SERPINB4, SERPINB6, SERPINH1, SET, SF1, SF3A1, SF3A2, SF3B1, SF3B2, SF3B3, SF3B4,
SFN, SFPQ, SFXN1, SGPL1, SGTA, SHKBP1, SHLD1, SHMT2, SIN3A, SKIC3, SKP1, SKP2, SLC16A1, SLC1A3, SLC1A5, SLC25A1, SLC25A22, SLC25A23, SLC25A24, SLC25A3, SLC25A5, SLC25A6, SLC3A2, SLK, SMARCA4,
SMARCB1, SMARCC1, SMARCC2, SMARCD2, SMARCE1, SMC1A, SMC3, SMG1, SMN2, SMNDC1, SMU1, SNAPIN, SND1, SNRNP200, SNRNP27, SNRNP70, SNRPA, SNRPA1, SNRPB, SNRPB2, SNRPC, SNRPD1, SNRPD2, SNRPD3, SNRPE,
SNRPF, SNRPG, SNW1, SNX2, SNX5, SNX9, SPOP, SPTAN1, SPTBN1, SQOR, SQSTM1, SRP14, SRP54, SRP68, SRP72, SRP9, SRPK1, SRPK2, SRPRB, SRPX, SRRM1, SRRM2, SRRT, SRSF1, SRSF10,
SRSF11, SRSF2, SRSF3, SRSF4, SRSF5, SRSF7, SRSF9, SS18, SS18L1, SSB, SSBP1, SSR1, SSR4, SSRP1, ST13P4, STARD10, STAT1, STAT3, STAU1, STBD1, STIP1, STRAP, STRBP, STRN3, STXBP5,
SUCLG2, SUMO2, SUMO3, SUPT16H, SUPT5H, SUPV3L1, SYNCRIP, SYNE1, TAF15, TAF5, TAGLN2, TALDO1, TARBP2, TARDBP, TARS1, TARS2, TASOR2, TBC1D15, TBC1D2B, TBC1D4, TBCD, TBL2, TCP1, TECR, TEFM,
TENM3, TEX10, TF, TFAM, TFB2M, TFG, TFRC, TGM1, TGM3, THADA, THOC6, TIA1, TIAL1, TIMM13, TIMM44, TIMM50, TIPRL, TJP1, TJP2, TKFC, TKT, TLN1, TMC1, TMED10, TMEM109,
TMEM160, TMEM165, TMEM33, TMOD2, TMOD3, TMPO, TMTC2, TMX1, TNFAIP1, TNFRSF10A, TNFRSF10B, TNFSF10, TNPO1, TNPO2, TNRC6A, TNRC6B, TNRC6C, TOE1, TOP1, TOPORS, TOR1AIP2, TP53I3, TPD52, TPD52L2, TPI1,
TPM1, TPM3, TPT1, TRA2A, TRA2B, TRAP1, TRIM21, TRIM25, TRIM28, TRIM3, TRIM32, TRIM33, TRIM45, TRIP13, TRMT10C, TRMT6, TSLIG3A, TSLIG3B, TSPAN8, TSR1, TSR2, TTBK2, TTC39B, TTC5, TTC7B,
TTN, TUBA1A, TUBA1B, TUBA1C, TUBA3C, TUBA4A, TUBB, TUBB1, TUBB2A, TUBB2B, TUBB3, TUBB4A, TUBB4B, TUBB6, TUFM, TUT4, TXN, TXNDC5, U2AF1, U2AF2, U2SURP, UBA1, UBA5, UBA52, UBAP2,
UBAP2L, UBB, UBC, UBE2D1, UBE2D2, UBE2D3, UBE2E1, UBE2E2, UBE2E3, UBE2L3, UBE2M, UBE2N, UBE2O, UBE2V1, UBE4B, UBQLN1, UBR1, UBR2, UBR4, UBR5, UBXN1, UBXN7, UCHL3, UCK2, UGDH,
UGGT1, UMPS, UNC45A, UNC80, UPF1, USP15, USP25, USP32, USP7, USP9X, UST, UTP15, VAC14, VARS1, VCL, VCP, VDAC2, VHL, VIM, VIPAS39, VPS35, VPS45, VPS4B, VPS51, VSIG8,
VSNL1, VTA1, VTN, WBP2, WDFY3, WDFY4, WDR1, WDR11, WDR18, WDR26, WDR35, WDR45B, WDR48, WDR5, WDR6, WDR62, WDR76, WDR77, WDR81, WDR90, WDR91, WDTC1, WNK4, WNT7B, XAB2,
XPNPEP3, XPO1, XPO5, XPO7, XPOT, XRCC5, XRCC6, XRN2, YAE1, YARS2, YBX1, YBX3, YLPM1, YTHDC2, YTHDF1, YTHDF2, YWHAB, YWHAE, YWHAG, YWHAH, YWHAQ, YWHAZ, ZBTB10, ZC3H15, ZC3H18,
ZC3H4, ZC3HAV1, ZC3HAV1L, ZCCHC3, ZCCHC8, ZFP36L2, ZFR, ZMYM4, ZNF326, ZNF510, ZNF638, ZNFX1, ZNG1B, ZRANB2, ZSWIM8, ZW10, ZYG11B
